cardiac muscle tissue morphogenesis
Danio rerio, Gene Ontology annotations

The process in which the anatomical structures of cardiac muscle tissue are generated and organized.

Identifier: GO:0055008
Synonyms: heart muscle morphogenesis
Parent terms: is a muscle tissue morphogenesis; part of heart morphogenesis; part of cardiac muscle tissue development
Child terms with annotated genes: ventricular cardiac muscle tissue morphogenesis (4)
Aspect: biological process
Evidence codes: IBA biological aspect of ancestor; IEA electronic annotation; IMP mutant phenotype

Genes annotated directly (8):
- pals1a (protein associated with LIN7 1, MAGUK p55 family member a): acts upstream of or within, IMP PMID:18628301
- dpf3 (double PHD fingers 3): acts upstream of or within, IMP PMID:18765789
- ttn.1 (titin, tandem duplicate 1): involved in, IEA
- fermt2 (FERM domain containing kindlin 2): acts upstream of or within, IMP PMID:18174465
- gja3 (gap junction protein, alpha 3): acts upstream of or within, IMP PMID:20675583
- tcap (titin-cap (telethonin)): involved in, IBA
- lrrc39 (leucine rich repeat containing 39): acts upstream of or within, IMP PMID:19267916
- cemip2 (cell migration inducing hyaluronidase 2): acts upstream of or within, IMP PMID:27471259

Further genes annotated to more specific terms (4):
- rbfox2 (RNA binding fox-1 homolog 2)
- mstnb (myostatin b)
- mybpc3 (myosin binding protein C3)
- klf2a (KLF transcription factor 2a)
